HEY1 (hes related family bHLH transcription factor with YRPW motif 1)
Homo sapiens, ChEA3 tissue library, urinary

Content: genes co-expressed with the factor in samples of this tissue

Co-expressed genes (300):
RACK1, NKRF, CDC25A, NPAS1, ALKAL1, YARS1, SERBP1, POU4F1, PARP1, RFC5, MCM2, RPS4X, RPA2, DHFR, LHX8, HSF2, ATF4, HOXD13, TRAP1, DEAF1, CDC45, CRYGD, NUP133, ZNF689, NKX2-5,
ZNF768, GINS2, GLO1, DIS3, WNT3A, RNF40, USP1, SLC6A15, NUP205, EXO1, DPYSL5, TCF24, DNAAF3, MRPL37, GBX1, AMOT, EIF3I, RIOK1, RAC3, KATNA1, CCT4, SNRNP40, NOP14, POLA2, CDC7,
PPP1R8, RCC1, MCM6, SLAIN1, SSRP1, EN2, AGK, CILP2, UTP14A, RPL39, YTHDF2, NEUROG2, DLX2, C1QBP, TCP1, RPL36A, RFC2, RPS2, NT5C3B, MCM4, SNRNP48, LBR, IARS1, PHGDH, SCML2,
LTV1, SNCB, HBS1L, VAX2, NHP2, NAA10, HDAC1, ART5, PCGF6, BORA, POLE3, PDCD2, DHX30, RBBP7, TCOF1, TIMM44, ARHGDIG, LIN9, CDT1, NONO, MTHFD1, CSNK1E, TIPIN, BLM, PHF6,
DRG1, RPS17, DTL, ALX4, PMPCA, RPRD1A, NVL, GMNN, EEF1G, PITX3, DEPDC1, RNF138, TOMM20, C18ORF21, MAGT1, SIX1, MCM5, EPRS1, KATNB1, GATC, MCM10, COPS3, SPRTN, MZT1, PCMT1,
MAGEB2, LBX1, RPL24, MCM7, TFAM, PPA1, RP11-423H2.1, ITPRIPL1, YDJC, GNAZ, IMPDH2, DDX20, PUSL1, WDR3, ABCF2, DLX1, TGDS, RPS7, CDCA7, PRKAR2A, LARS2, ZCCHC12, TXLNG, GATA4, PRIM1,
CUL1, CBS, CHAF1A, RANBP1, TAF4B, RADIL, SMOC1, PRMT5, SAAL1, IFT56, EIF3D, USP39, FEN1, CBX2, MCM3, CCT7, SLC25A14, DIRAS1, RRM1, NCAPD3, PDXP, RPL36, PAX3, TRMT10C, DIPK1B,
CDX2, CENPV, RPF2, DCTPP1, NKX3-2, TAF5, RPL5, DLAT, VBP1, MKS1, INTS7, POLD1, CKB, CIMAP1D, ASNSD1, CTPS1, CHD1L, RPL7P50, BIRC5, EBF3, ELP1, UHRF1, TEDC2, CLNS1A, ELOVL2,
SPDYC, NACA, NME1, UBE2O, DNAJC8, SP9, RADX, NCAPG, IGLVIVOR22-1, RPL6, SMC3, GOLGA8VP, MAD2L1, PAICS, MTA2, SFXN1, CKAP2, WASF1, PPP5C, TIMELESS, TEX36, RPL18, TOMM22, RPS3, RNASEH2A,
FBXO5, PSMG3, ILF2, APRT, PPAT, IGF2BP1, DHX9, PRPF4, HLTF, CCDC117, TMEM161A, WNT10B, VMA21, PAGR1, RPL9, ADAM11, POLR3H, CCDC140, RBMX2, PRPSAP2, NT5C1A, PFAS, TARS1, SNRPA, WDR77,
EXOSC9, CCDC28A-AS1, MAZ, OBI1, ORC1, TARS2, CCT3, PRC1, NPM1, UTS2R, PRRT4, EEF2, NUP160, NUP62CL, FARSA, MATK, RPSA, DCLRE1A, EMILIN3, SNRPB, HAUS6, H1-6, LRCH2, SKP2, PLS3,
AURKB, TIMM8A, OCA2, MIS12, RAD54L, NUP88, RPL4, EIF1AX, VPS33A, MCMBP, LAS1L, RP11-4M23.7, HIRIP3, ISL1, SLC35B4, TET1, MTHFD2, SF3A3, SLC35F1, HPRT1, XRCC6, SUPT16H, RBBP4, STOML2, ABT1
